Organism: Macaca mulatta
Source: Gene Ontology annotations
Aspect: biological process
Evidence codes: IBA biological aspect of ancestor; IEA electronic annotation

Genes annotated directly (3):
- ARL8A (ADP ribosylation factor like GTPase 8A): involved in, IBA; IEA
- ARL8B (ADP ribosylation factor like GTPase 8B): involved in, IBA; IEA
- KIF3A (kinesin family member 3A): involved in, IBA

Genes annotated directly: involved in, IEA (13):
AP3M1, SOD1, AP3B1, AP3S1, RAB21, MGARP, BLOC1S6, AP3M2, NEFL, BLOC1S3, AP3D1, AP3B2, SNAPIN

Further genes annotated to more specific terms (10):
- DLG2 (discs large MAGUK scaffold protein 2)
- DTNBP1 (dystrobrevin binding protein 1)
- HSPB1 (heat shock protein family B (small) member 1)
- KIF5A (kinesin family member 5A)
- KIF5B (kinesin family member 5B)
- KIF5C (kinesin family member 5C)
- KIFC2 (kinesin family member C2)
- MAP1A (microtubule associated protein 1A)
- NETO1 (neuropilin and tolloid like 1)
- TRIM46 (tripartite motif containing 46)

GO term: anterograde axonal transport
The directed movement of organelles or molecules along microtubules from the cell body toward the cell periphery in nerve cell axons.
Identifier: GO:0008089
Synonyms: anterograde axon cargo transport
Parent terms: is a axonal transport
Child terms with annotated genes: anterograde synaptic vesicle transport (11); anterograde axonal transport of mitochondrion (4); anterograde axonal protein transport (4)
